Organism: Saccharomyces cerevisiae S288C
Source: Alliance of Genome Resources disease annotations
Evidence codes: IEA electronic annotation

Associated genes (3):
- TPK1 (cAMP-dependent protein kinase catalytic subunit TPK1): implicated via orthology, IEA based on PRKACA (Hsa)
- TPK2 (cAMP-dependent protein kinase catalytic subunit TPK2): implicated via orthology, IEA based on PRKACA (Hsa)
- TPK3 (cAMP-dependent protein kinase catalytic subunit TPK3): implicated via orthology, IEA based on PRKACA (Hsa)

Disease: adrenal cortical adenoma
An adrenal adenoma that is a benign tumor of the adrenal cortex.
Identifier: DOID:0050891
Synonyms: adrenal cortical adenomas; adrenocortical adenoma; adrenocortical adenomas; Conn's disease; Conn Adenoma; Conn adenomas
Parent terms: is a adrenal adenoma; is a Adrenal Cortex Neoplasms
